Set: protein dephosphorylation (GO:0006470)
Species: Danio rerio
Database: FishEnrichr library GO Biological Process GeneRIF Predicted zscore
Set type: genes predicted for the term from their co-expression with genes already linked to it

Genes (91):
mcu, vrtn, ezh2, ddx39ab, axin1, foxh1, llgl2, zap70, llgl1, pi4kaa, snai1a, kif5ba, gdf3, nanog, uhrf1, nsmaf, plcg1, atp2b1a, pip5k1aa, ctcf, sass6, polm, cyp11a1.1, tjp3, ninl,
dvl2, dkc1, chd8, gna13b, cdh1, ctnnb2, bmb, nipblb, galnt3, sall4, slc43a1a, vox, her5, ctnna1, rab8a, ccnb2, ncapd2, tbx16, aurka, hcfc1a, tmprss4a, lpar2b, brd2a, pak4, micall2b,
lnx2b, lmo7b, epb41l5, desi2, chd7, micall2a, tbp, asz1, rac1a, epcam, gdf9, pou5f3, ccne1, asb11, mylipa, ippk, orai1b, znf574, irag2, ncaph, cnot8, eomesa, tdgf1, cdt1, avd,
itpr3, cdc25b, dnmt1, mapk14a, smad5, anln, pnrc2, sox3, slc16a3b, snw1, nucleolin, ccnb1, exoc5, tnpo2a, dtl, ror2
